Organism: Caenorhabditis elegans
Source: WormEnrichr library Anatomic Associations WormBase 2018
Set type: genes associated with an anatomical structure

Genes (35):
inx-7 egl-44 mec-19 lgc-53 degt-1 asic-1 unc-9 flp-4 che-7 ncr-1 pdfr-1 mec-3 flp-21 hpo-30 nssp-76 mec-10 osm-9 eat-4 unc-8 dsc-1 cam-1 unc-47 nlp-69 osg-1 che-2
dma-1 mec-7 tbb-4 egl-43 unc-62 bicd-1 npr-2 oig-8 egl-46 let-60

Gene set: FLPL(WBbt:0004798)
